Organism: Rattus norvegicus
Source: Gene Ontology annotations
Aspect: biological process
Evidence codes: IEA electronic annotation; ISO sequence orthology

Genes annotated directly (1):
- Gbf1 (golgi brefeldin A resistant guanine nucleotide exchange factor 1): involved in, IEA; ISO

Further genes annotated to more specific terms (196):
Clec4e, Ifna1, Exosc3, Slamf6, Ifi35, Ccl3, Ccr6, Rab27a, Exosc6, Dnase1, Il21, Jmjd1c, Kars1, Plcl2, Notch2, Plcg2, Gnaq, Il12b, Trem2, Unc13d, Cd19, Enpp1, F2rl1, Ifng, Cd86,
Myb, Grp, Sucnr1, Batf, Ly9, Btk, Fcgr3a, LOC120103158, Mdk, Rasgrp1, Rps6, Spn, Stx11, Cdh17, Lrp1, Otud5, Rorc, Plxna1, Enpp3, Ticam1, Slc18a2, Cdr2, Gata3, Relb, Ywhaz,
Stat1, Pi4k2a, Lef1, Exo1, Ifnb1, Syk, Myd88, Kctd9, Eomes, Tbx21, Scn11a, LOC120103159, Pycard, Scnn1b, Apbb1ip, Grn, Nr4a3, Psen2, Nbn, Fcer1g, Il6, Sbno2, Gpr15lg, Rnf8, Irf4,
Nmi, Rag2, Muc19, Tlr4, Psen1, Mrgprx2, Dock10, Gnai1, Cmtm7, Cd40lg, Il10, Coro1a, Mlh1, Itfg2, Trex1, Rab44, Stxbp3, Sema4a, Nkg7, Rora, Irf9, Phf14, Tnfsf18, Ifna4, Sema6d,
Gkn2, Dysf, Tp53, Gpr183, Itgal, Hmgb1, Cracr2a, Lgals1, Adora3, Fgl2, Men1, Ercc1, Dock11, Cd300a, Hspd1, Taok3, Fcer1a, Nfkbiz, Il2, Lig4, Anxa3, Dock2, Lyn, Xrcc4, Swap70,
C10h17orf99, Cd180, Lcp1, Myo1f, Cd244l1, Tyrobp, Gapt, Mtor, Lbp, Il18r1, Entpd7, Ifnk, Adam10, Icam1, Havcr2, Cbl, Cd74, Dll1, Aicda, Tsc1, Slc11a1, Stat4, Ada, Stat6, Irf8,
Clnk, Pcyt1a, Clec4d, Vamp7, Ifne, Pou2af1, Ptk2b, Msh6, Nkx2-3, Ifna4l1, Spi1, Msh2, Rnf168, Tmem98, Mfng, Lfng, Ifna5, Tnf, Itm2a, Stxbp2, Vamp2, Milr1, Stat3, Pla2g3, App,
Snap23, St3gal1, Eif2ak4, Kmt2a, Lgals8, Clec7a, Il33, Sanbr, Bcl3, Ung, Il4, Kit, Slamf1, Dnase1l3, Slfn2, Prkce, Abl1, Chga, Il6r, Cx3cr1, Vamp8

GO term: cell activation involved in immune response
A change in the morphology or behavior of a cell resulting from exposure to an activating factor such as a cellular or soluble ligand, leading to the initiation or perpetuation of an immune response.
Identifier: GO:0002263
Parent terms: is a cell activation; is a immune effector process; part of immune response
Child terms with annotated genes: astrocyte activation involved in immune response (4); leukocyte activation involved in immune response (194)
